Organism: Danio rerio
Source: Gene Ontology annotations
Aspect: biological process
Evidence codes: IBA biological aspect of ancestor; IEA electronic annotation

Genes annotated directly (2):
- slc35b1 (solute carrier family 35 member B1): involved in, IBA
- slc35a3a (solute carrier family 35 member A3a): involved in, IEA

GO term: UDP-galactose transmembrane transport
The process in which UDP-galactose is transported across a membrane.
Identifier: GO:0072334
Synonyms: UDP-galactose membrane transport
Parent terms: is a pyrimidine nucleotide-sugar transmembrane transport
